salivary duct
Mus musculus, Alliance of Genome Resources curated wild-type expression

Identifier: EMAPA:35750
Parent terms: part of salivary gland
Child terms with annotated genes: submandibular duct (23); parotid duct (10); sublingual duct (12)
Aspect: anatomical structure

Genes expressed here (4):
- Mmp17 (matrix metallopeptidase 17): (TS28, knock-in reporter)
- Axl (AXL receptor tyrosine kinase): (TS28, knock-in reporter)
- Frem3 (Fras1 related extracellular matrix protein 3): (TS28, immunohistochemistry) PMID:17462874
- B3galt2 (UDP-Gal:betaGlcNAc beta 1,3-galactosyltransferase, polypeptide 2): (TS28, knock-in reporter)

Further genes annotated to more specific terms (25):
Egf Flcn Krt7 Krt4 Sox2 Krt18 Acta2 Itga6 Muc13 Krt8 Krt13 Muc19 Krt5 Cdh1 Pygb Gys1 Lama5 Krt19 Ndrg2 Kit Mki67 Nkx2-3 Krt14 Aqp5 Aqp11
